GO term: peptide antigen binding
Species: Gallus gallus
Database: Gene Ontology annotations
Description: Binding to an antigen peptide.
Identifier: GO:0042605
Parent terms: is a antigen binding; is a peptide binding
Aspect: molecular function
Evidence codes: IBA biological aspect of ancestor; IEA electronic annotation

Genes annotated directly: enables, IBA (11):
- P23068
- DMA (major histocompatibility complex B, class II alpha chain DMA)
- MHCY2B2 (major histocompatibility complex Y, class II beta 2)
- DMB2 (major histocompatibility complex B, class II beta chain DMB2)
- DMB1 (major histocompatibility complex B, class II beta chain DMB1)
- BLB1 (major histocompatibility complex Y, class II beta BLB1)
- BLB2 (Major histocompatibility complex class II beta chain BLB2, (similar to HLA class II, D beta chain))
- B2M (beta-2-microglobulin)
- MHCY2B1 (major histocompatibility complex Y, class II beta 1)
- A0A8V0X9R3
- MHCY2B7 (major histocompatibility complex Y, class II beta 7)

Genes annotated directly: enables, IEA (4):
- DHCR24 (24-dehydrocholesterol reductase)
- MAML1 (mastermind like transcriptional coactivator 1)
- TAP1 (transporter 1, ATP binding cassette subfamily B member, MHCB region)
- TAP2 (transporter 2, ATP binding cassette subfamily B member, MHCB region)
